coronary restenosis
Homo sapiens, Rat Genome Database disease ontology annotations

Recurrent narrowing or constriction of a coronary artery following surgical procedures performed to alleviate a prior obstruction.

Identifier: DOID:4247
Synonyms: coronary restenoses
Parent terms: is a coronary stenosis
Evidence codes: EXP inferred from experiment; HEP high-throughput expression pattern; IAGP association of genotype and phenotype; IDA direct assay; IEP expression pattern; ISO sequence orthology; TAS traceable author statement

Genes annotated directly (23):
- LOX (lysyl oxidase): ISO PMID:15218472
- SPP1 (secreted phosphoprotein 1): IDA PMID:16373617; ISO PMID:12114325
- MAPK1 (mitogen-activated protein kinase 1): ISO PMID:15583728
- CDH13 (cadherin 13): ISO PMID:12376824
- TP53 (tumor protein p53): IAGP PMID:14740296
- F2R (coagulation factor II thrombin receptor): ISO PMID:14529396
- HMOX1 (heme oxygenase 1): TAS PMID:14529548 | susceptibility, IAGP PMID:16020495
- ACE (angiotensin I converting enzyme): EXP from CTD PMID:9236417
- ADIPOQ (adiponectin, C1Q and collagen domain containing): EXP from CTD PMID:12138120
- OAZ1 (ornithine decarboxylase antizyme 1): susceptibility, IAGP PMID:17761941
- TNF (tumor necrosis factor): EXP from CTD PMID:16319143; IAGP PMID:16319143
- NPY5R (neuropeptide Y receptor Y5): ISO PMID:12689918
- CXCL10 (C-X-C motif chemokine ligand 10): IEP PMID:14578618
- MMP7 (matrix metallopeptidase 7): treatment, ISO PMID:21139058
- BCHE (butyrylcholinesterase): susceptibility, IAGP PMID:17275003
- MTHFR (methylenetetrahydrofolate reductase): EXP from CTD PMID:16489563
- UCP3 (uncoupling protein 3): susceptibility, IAGP PMID:17786284
- MMP3 (matrix metallopeptidase 3): EXP from CTD PMID:8662692
- MYC (MYC proto-oncogene, bHLH transcription factor): treatment, ISO PMID:7955204
- MBL2 (mannose binding lectin 2): susceptibility, IAGP PMID:15790942
- AHSP (alpha hemoglobin stabilizing protein): HEP PMID:35144391
- ITGB2 (integrin subunit beta 2): IAGP PMID:11703955
- CXCR3 (C-X-C motif chemokine receptor 3): IEP PMID:14578618
